# extracellular negative regulation of signal transduction

Organism: Xenopus laevis
Source: Gene Ontology annotations
Aspect: biological process
Evidence codes: IGI genetic interaction

Any negative regulation of signal transduction that takes place in extracellular region.

Genes annotated directly (1):
- cer1.S (cerberus 1, DAN family BMP antagonist S homeolog): acts upstream of or within, IGI with nodal1.L PMID:10067895

Identifier: GO:1900116
Synonyms: down regulation of signal transduction in extracellular region; down-regulation of signal transduction in extracellular region; downregulation of signal transduction in extracellular region; negative regulation of signaling pathway in extracellular region; negative regulation of signalling pathway in extracellular region
Parent terms: is a negative regulation of signal transduction; is a extracellular regulation of signal transduction
